# nucleolus

Organism: Saccharomyces cerevisiae
Source: YeastEnrichr library Cellular Component AutoRIF
Set type: genes linked to the term through PubMed papers that mention both

Genes (105):
- ACT1 (actin)
- ASH1 (DNA-binding transcription repressor ASH1)
- BFA1 (Bfa1p)
- BMS1 (GTPase BMS1)
- BUB2 (Bub2p)
- CBF5 (pseudouridine synthase CBF5)
- CDC14 (phosphoprotein phosphatase CDC14)
- CDC15 (serine/threonine protein kinase CDC15)
- CDC20 (ubiquitin-protein transferase activating protein CDC20)
- CDC28 (cyclin-dependent serine/threonine-protein kinase CDC28)
- CDC5 (polo kinase CDC5)
- CDC55 (protein phosphatase 2A regulatory subunit CDC55)
- CDH1 (Cdh1p)
- CLB2 (B-type cyclin CLB2)
- CLB5 (B-type cyclin CLB5)
- CRM1 (exportin CRM1)
- CSM1 (Csm1p)
- DBF2 (serine/threonine-protein kinase DBF2)
- DBP6 (putative ATP-dependent RNA helicase DBP6)
- DHR2 (RNA helicase)
- EBP2 (Ebp2p)
- EMG1 (18S rRNA pseudouridine methyltransferase)
- ESC1 (Esc1p)
- ESP1 (separase)
- FOB1 (replication fork barrier binding protein FOB1)
- FPR3 (peptidylprolyl isomerase FPR3)
- GAR1 (H/ACA snoRNP pseudouridylase subunit GAR1)
- GLC7 (type 1 serine/threonine-protein phosphatase catalytic subunit GLC7)
- GSP1 (Ran GTPase GSP1)
- HHF1 (histone H4)
- HHF2 (histone H4)
- HHT1 (histone H3)
- HHT2 (histone H3)
- HMO1 (Hmo1p)
- HTB1 (histone H2B)
- HTB2 (histone H2B)
- KAP95 (karyopherin beta)
- KRR1 (ribosome biosynthesis protein KRR1)
- LHP1 (tRNA maturation protein LHP1)
- LOC1 (Loc1p)
- LOS1 (Ran GTPase-binding protein LOS1)
- LTE1 (mitotic regulator LTE1)
- MAD2 (spindle checkpoint protein MAD2)
- MMS21 (SUMO ligase MMS21)
- MPT5 (Mpt5p)
- MSN5 (karyopherin MSN5)
- MTR4 (ATP-dependent RNA helicase MTR4)
- NET1 (Net1p)
- NHP2 (snoRNA-binding protein NHP2)
- NIP7 (ribosome biosynthesis protein NIP7)
- NOG1 (putative GTPase NOG1)
- NOG2 (putative GTPase NOG2)
- NOP1 (rRNA methyltransferase NOP1)
- NOP2 (rRNA (cytosine-C5-)-methyltransferase NOP2)
- NOP4 (mRNA-binding ribosome biosynthesis protein NOP4)
- NOP53 (Nop53p)
- NOP56 (snoRNP complex protein NOP56)
- NOP58 (RNA-processing protein NOP58)
- NOP6 (Nop6p)
- NOP7 (mRNA-binding ribosome synthesis protein NOP7)
- NOP8 (Nop8p)
- NPL3 (mRNA-binding protein NPL3)
- NSR1 (Nsr1p)
- NTG1 (bifunctional N-glycosylase/AP lyase NTG1)
- NUP120 (Nup120p)
- NUP159 (FG-nucleoporin NUP159)
- PDS1 (securin)
- PSE1 (importin PSE1)
- PWP2 (snoRNA-binding rRNA-processing protein PWP2)
- RAD52 (recombinase RAD52)
- RAP1 (DNA-binding transcription factor RAP1)
- RCL1 (rRNA-processing endoribonuclease)
- RNT1 (ribonuclease III)
- RPA12 (DNA-directed RNA polymerase I core subunit RPA12)
- RPA49 (DNA-directed RNA polymerase I subunit RPA49)
- RPD3 (histone deacetylase RPD3)
- RPF2 (rRNA-binding ribosome biosynthesis protein RPF2)
- RPL3 (60S ribosomal protein uL3 RPL3)
- RRN3 (rDNA-binding RNA polymerase I transcriptional factor)
- RRP5 (Rrp5p)
- RRP6 (exosome nuclease subunit RRP6)
- SDA1 (Sda1p)
- SEN1 (DNA/RNA helicase SEN1)
- SGS1 (ATP-dependent DNA helicase SGS1)
- SHE2 (She2p)
- SIC1 (cyclin-dependent protein serine/threonine kinase inhibiting protein SIC1)
- SIR1 (Sir1p)
- SIR2 (NAD-dependent histone deacetylase SIR2)
- SIR3 (chromatin-silencing protein SIR3)
- SIR4 (chromatin-silencing protein SIR4)
- SLH1 (RNA helicase)
- SLK19 (Slk19p)
- SPO12 (Spo12p)
- SPT15 (TATA-binding protein)
- SWI5 (DNA-binding transcription factor SWI5)
- TEM1 (Ras family GTPase TEM1)
- TGS1 (RNA methyltransferase)
- TOF2 (Tof2p)
- TSR1 (small subunit rRNA maturation protein TSR1)
- UBI4 (ubiquitin)
- ULP1 (SUMO protease ULP1)
- ULP2 (SUMO protease ULP2)
- UTP8 (Utp8p)
- YDR365W-B (gag-pol fusion protein)
- YKU70 (ATP-dependent DNA helicase YKU70)
